# intersomitic artery

Organism: Mus musculus
Source: Alliance of Genome Resources curated wild-type expression
Aspect: anatomical structure

Genes expressed here (11):
- Acta2 (actin alpha 2, smooth muscle, aorta): (TS19, immunohistochemistry) PMID:8905017
- Acvrl1 (activin A receptor, type II-like 1): (TS19, knock-in reporter) PMID:12970115; (TS15, knock-in reporter) PMID:12970115; 1 more
- Dll4 (delta like canonical Notch ligand 4): (TS14, knock-in reporter) PMID:15466159
- Foxf1 (forkhead box F1): (TS20, knock-in reporter) PMID:11943666; (TS17, knock-in reporter) PMID:11943666
- Mapk1 (mitogen-activated protein kinase 1): (TS14, immunohistochemistry) PMID:12925581; (TS16, immunohistochemistry) PMID:12925581; 1 more
- Mapk3 (mitogen-activated protein kinase 3): (TS14, immunohistochemistry) PMID:12925581; (TS15, immunohistochemistry) PMID:12925581; 1 more
- Mmp17 (matrix metallopeptidase 17): (TS19, knock-in reporter) PMID:28926609; (TS17, knock-in reporter) PMID:28926609; 1 more
- Mtus1 (mitochondrial tumor suppressor 1): (TS17, RNA in situ) PMID:24288149; (TS15, RNA in situ) PMID:24288149
- Pecam1 (platelet/endothelial cell adhesion molecule 1): (TS15, immunohistochemistry) PMID:10021345; (TS15, immunohistochemistry) PMID:11062473
- Tek (TEK receptor tyrosine kinase): (TS20, RNA in situ) PMID:1630810
- Vezf1 (vascular endothelial zinc finger 1): (TS17, RNA in situ) PMID:9986727

Identifier: EMAPA:36492
Parent terms: is a artery; is a intersomitic blood vessel
